Organism: Homo sapiens
Source: ChEA3, Enrichr query co-occurrence library
Content: the 300 genes that most often appear with the factor in gene lists submitted for enrichment analysis

Co-occurring genes (295):
EGR1, HOOK2, BHLHE40, AURKB, FEM1C, ZNF77, HOOK1, DDIT4, PXDN, NCOA3, FOS, VSIG2, ISG15, ADM, HHAT, SGK1, GADD45B, SERPINB8, RGS2, PGF, POLR1G, GNPDA1, KLF5, TIPARP, LRIG1,
ABCB1, PMAIP1, DUSP5, PLK2, GDF15, TXNIP, MELTF, MAP2K3, CPA4, CXCL10, PKN1, POLR1B, KLF4, HMOX1, CDKN1A, PRKCSH, POPDC1, FOSB, MT1X, ERRFI1, SMIM29, IER3, JUN, ZNF823, CBX4,
ATF3, ID1, CTDSP2, MKNK2, OSER1, KLF9, IFI6, FANCA, DDR2, GMPR, ITM2C, FGFR1, LONP1, FZD9, SERTAD1, IER2, HYAL1, CHEK2, CITED2, NR4A2, XK, DUSP12, ZNF14, PTP4A3, CYP1B1,
GBP3, ARRDC4, ID2, ZNF555, AHNAK2, LGALSL, IFIT3, COLEC11, PIGU, TENT5B, MYC, PLPPR3, JUNB, DLEC1, CDCA7, EXPH5, GATD3, NEURL1, ALDH1B1, CSTB, CKS2, PDPK1, ATP1B1, SLC7A5, FGD4,
MT1E, MRTFA, TRAF3, GPAT3, GADD45A, IMPA2, IFIT1, PTGS2, LDLR, KCNK5, ID3, TRIB1, BCL6, FKBP5, SYTL2, PKIB, CEBPD, AHNAK, SLC2A3, NFE2L3, BST2, SRCAP, VEGFA, ABCA7, PPP1R15A,
MAL2, HNRNPU, MT2A, DPYSL2, DUSP6, FRMD6, CELSR1, S100P, HECA, UPP1, MAFF, UHRF1, EFNA2, PFKFB3, PDE4DIP, CA2, KLF6, POLR2D, H2BC21, SPON2, MLF2, RHOU, ETS1, KLF10, MX1,
FOSL1, CCN2, G0S2, RALGDS, ZFP36, EGR2, PPL, SNAI2, TNFSF9, PRNP, DHCR24, DHX8, IFITM3, PCDHB16, CNN2, SOCS2, NFIX, PGAP3, NFIL3, AKR1C3, ARHGAP42, NR4A1, GPNMB, BAG3, BIRC3,
PITRM1, RRM2, H2AC6, GMNN, DLGAP5, LGALS1, HES4, NHSL3, SIK1, COL5A1, RND3, NDRG1, ZNF415, ZNF443, NOL6, PDK4, CFD, JUP, ZNF441, ZNF404, SGK3, GEM, ABTB3, CENPV, NFKBIA,
PBK, TNFRSF12A, MXI1, SERPINF1, DUSP2, SAMHD1, TGFBR3, AKAP12, REEP6, GCH1, PLEC, HSPA1A, SPRY2, KDM6B, SLC20A1, FLRT3, MAFB, AQP3, DHRS3, SLC25A33, TNFAIP3, H1-2, KIF11, TUBA4A, TRIB3,
NFIA, TSC22D3, CHAC2, STC2, TUBB2A, VCAN, ZNF432, ZNF627, IFI27, PLXNB2, SBNO2, PHYH, SLC27A2, LOXL2, LGALS13, CSRNP1, MRPS7, PANK1, RGCC, ZNF468, H2BC5, OAS1, BTG2, CNTN1, CADPS2,
CEBPA, CDC6, NAMPT, SLURP1, CD83, PPY, SHISA2, LAMP3, NEDD4L, GCNT1, DNER, TPX2, MMP9, PPARG, CRISPLD2, MYO5C, KCTD11, CCL2, ZDHHC11, FBXO32, CHAF1A, JARID2, GPRC5A, PIM3, MLF1,
S100A10, CCN1, CAPG, ANKLE1, TJP3, RSAD2, IFRD1, IFIT2, ZNF595, EPHA2, SLC19A2, RGS16, SLC7A11, REXO2, IRS2, PLS1, SLC38A1, ARID5B, DDIT3, LIF

Transcription factor: ZNF57 (zinc finger protein 57)
